microRNA set: SCD
Species: Sus scrofa
Database: miEAA, miRTarBase mature

microRNAs (2):
- ssc-let-7e
- ssc-miR-125b
